Relations of Homo sapiens STOML2 in curated interaction databases, through Pathway Commons

STOML2 interacts with AAGAB (IntAct) [PMID 28877994]; AAK1 (IntAct) [PMID 28877994]; AARS2 (BioGRID) [PMID 34079125]; AASDHPPT (IntAct) [PMID 28877994]; ABLIM1 (IntAct) [PMID 28877994]; ACAA1 (IntAct) [PMID 28877994]; ACAD9 (BioGRID) [PMID 32877691]; ACAT1 (IntAct) [PMID 28877994]; ACE2 (BioGRID) [PMID 36057605]; ACLY (IntAct) [PMID 28877994]; ACP6 (BioGRID) [PMID 27499296]; ACTB (IntAct/BioGRID) [PMID 26496610, 31536960]; ACTC1 (IntAct) [PMID 28877994]; ACTG1 (IntAct) [PMID 28877994]; ACTL8 (IntAct) [PMID 28877994]; ACTN1 (IntAct) [PMID 28877994]; ACTN4 (IntAct) [PMID 28877994]; ACTR1A (IntAct) [PMID 28877994]; ACTR2 (IntAct) [PMID 28877994]; ACTR3 (IntAct) [PMID 28877994]; ADA (IntAct) [PMID 28877994]; ADCK1 (BioGRID) [PMID 27499296]; ADCK2 (BioGRID) [PMID 27499296]; ADCK5 (BioGRID) [PMID 27499296]; ADD1 (IntAct) [PMID 28877994].
STOML2 interacts with ADD3 (IntAct) [PMID 28877994]; ADRM1 (IntAct) [PMID 28877994]; AGO2 (IntAct) [PMID 17932509, 28877994]; AGR2 (BioGRID) [PMID 30575818]; AHCY (IntAct) [PMID 28877994]; AHNAK (IntAct) [PMID 28877994]; AHSA1 (IntAct) [PMID 28877994]; AIMP1 (IntAct) [PMID 28877994]; AIMP2 (IntAct) [PMID 28877994]; ALDOA (IntAct) [PMID 28877994]; ALPG (IntAct) [PMID 28877994]; ALPI (IntAct) [PMID 28877994]; ANXA2 (IntAct) [PMID 28877994]; ANXA7 (IntAct) [PMID 28877994]; AP1B1 (IntAct) [PMID 28877994]; AP1G1 (IntAct) [PMID 28877994]; AP1M1 (IntAct) [PMID 28877994]; AP1M2 (IntAct) [PMID 28877994]; AP2A1 (IntAct) [PMID 28877994]; AP2A2 (IntAct) [PMID 28877994]; AP2B1 (IntAct) [PMID 28877994]; AP2M1 (IntAct) [PMID 28877994]; APOBEC3F (IntAct) [PMID 28877994]; APOE (IntAct) [PMID 28877994]; APOO (BioGRID) [PMID 32877691].
STOML2 interacts with APOOL (BioGRID) [PMID 27499296]; APP (IntAct/BioGRID) [PMID 21832049, 26045787]; ARFGAP1 (IntAct) [PMID 28877994]; ARHGAP35 (BioGRID) [PMID 32203420]; ARHGAP36 (BioGRID) [PMID 32203420]; ARHGAP9 (IntAct/BioGRID) [PMID 32203420]; ARHGEF10L (BioGRID) [PMID 32203420]; ARPC1A (IntAct) [PMID 28877994]; ARPC1B (IntAct) [PMID 28877994]; ARPC2 (IntAct) [PMID 28877994]; ASH2L (IntAct) [PMID 28877994]; ASXL1 (BioGRID) [PMID 32683582, 36180891]; ASXL2 (BioGRID) [PMID 36180891]; ATG5 (IntAct) [PMID 17353931]; ATP1A1 (IntAct) [PMID 28877994]; ATP1B3 (IntAct) [PMID 28877994]; ATP5F1A (BioGRID) [PMID 22939629, 31536960]; ATP5PB (BioGRID) [PMID 26344197]; ATP5PD (BioGRID) [PMID 22939629]; ATP6AP1 (IntAct) [PMID 28877994]; ATP6V0A1 (IntAct) [PMID 28877994]; ATP6V0D1 (IntAct) [PMID 28877994]; ATP6V1A (IntAct) [PMID 28877994]; ATP6V1C1 (IntAct) [PMID 28877994]; ATXN2 (IntAct) [PMID 32814053].
STOML2 interacts with ATXN2L (IntAct) [PMID 28877994]; AUH (BioGRID) [PMID 32877691]; AURKA (IntAct) [PMID 28877994]; BAG1 (BioGRID) [PMID 34428256]; BAG5 (IntAct) [PMID 28877994]; BASP1 (IntAct) [PMID 28877994]; BIN1 (IntAct) [PMID 28877994]; BIRC3 (BioGRID) [PMID 30948266]; BMP2K (IntAct) [PMID 28877994]; BOD1L1 (IntAct) [PMID 28877994]; BSG (BioGRID) [PMID 34709727]; BST2 (IntAct) [PMID 28877994]; BUB3 (IntAct) [PMID 28877994]; BZW1 (IntAct) [PMID 28877994]; C10orf88 (IntAct) [PMID 28877994]; C15orf48 (BioGRID) [PMID 27499296]; C1QBP (IntAct/BioGRID) [PMID 28877994, 32877691]; C1orf198 (IntAct) [PMID 28877994]; C1orf35 (IntAct) [PMID 28877994]; CADM1 (IntAct) [PMID 28877994]; CALCOCO1 (IntAct) [PMID 28877994]; CALCOCO2 (IntAct) [PMID 28877994]; CALD1 (IntAct) [PMID 28877994]; CALR (IntAct) [PMID 28877994]; CAPRIN1 (IntAct) [PMID 28877994].
STOML2 interacts with CAPZA1 (IntAct) [PMID 28877994]; CAPZA2 (IntAct) [PMID 28877994]; CAPZB (BioGRID) [PMID 35271311]; CASK (IntAct) [PMID 28877994]; CBL (BioGRID) [PMID 36470425]; CCAR2 (IntAct) [PMID 28877994]; CCDC8 (BioGRID) [PMID 24711643]; CCDC90B (BioGRID) [PMID 32877691]; CCNA1 (IntAct) [PMID 17353931]; CCNF (BioGRID) [PMID 33729478, 36114006]; CCNY (IntAct) [PMID 28877994]; CCT3 (IntAct) [PMID 28877994]; CCT5 (IntAct) [PMID 28877994]; CCT6A (IntAct) [PMID 28877994]; CCT8 (IntAct) [PMID 28877994]; CD2AP (IntAct) [PMID 28877994]; CD55 (IntAct) [PMID 28877994]; CDCA3 (IntAct) [PMID 28877994]; CDH1 (IntAct) [PMID 28877994]; CEBPA (IntAct) [PMID 28877994]; CFL1 (IntAct) [PMID 28877994]; CFTR (IntAct/BioGRID) [PMID 26618866, 31324722, 36012204]; CGN (IntAct) [PMID 28877994]; CHCHD1 (BioGRID) [PMID 32877691]; CHCHD10 (BioGRID) [PMID 27499296].
STOML2 interacts with CHMP4B (IntAct) [PMID 28877994]; CHMP4C (BioGRID) [PMID 31586073]; CHORDC1 (IntAct) [PMID 28877994]; CIAO1 (IntAct) [PMID 28877994]; CIAPIN1 (IntAct) [PMID 28877994]; CISD3 (BioGRID) [PMID 27499296]; CKAP4 (IntAct) [PMID 28877994]; CKB (IntAct) [PMID 28877994]; CLDND1 (IntAct) [PMID 28877994]; CLINT1 (IntAct) [PMID 28877994]; CLNS1A (IntAct) [PMID 28877994]; CLPP (BioGRID) [PMID 32628020]; CLTA (IntAct) [PMID 28877994]; CLTB (IntAct) [PMID 28877994]; CLTC (IntAct) [PMID 28877994]; CLU (IntAct) [PMID 28877994]; CMAS (IntAct) [PMID 28877994]; CNN2 (IntAct) [PMID 28877994]; CNN3 (IntAct) [PMID 28877994]; CNP (IntAct) [PMID 28877994]; CNTN4 (IntAct) [PMID 28877994]; COBL (IntAct) [PMID 28877994]; COBLL1 (IntAct) [PMID 28877994]; COLEC10 (HPRD) [PMID 16236267]; COPG1 (IntAct) [PMID 28877994].
STOML2 interacts with COPS3 (IntAct) [PMID 28877994]; COPS4 (IntAct) [PMID 28877994]; COPS5 (IntAct) [PMID 18850735]; COQ10B (BioGRID) [PMID 27499296]; COQ2 (IntAct/BioGRID) [PMID 29128334]; COQ8A (IntAct/BioGRID) [PMID 32707033]; COQ8B (BioGRID) [PMID 27499296]; COQ9 (BioGRID) [PMID 27499296]; CORO1B (IntAct) [PMID 28877994]; CORO1C (IntAct) [PMID 28877994]; COX15 (IntAct/BioGRID) [PMID 29128334, 32877691]; COX8A (BioGRID) [PMID 34079125]; CPNE1 (IntAct) [PMID 28877994]; CPSF3 (IntAct) [PMID 28877994]; CRACD (IntAct) [PMID 28877994]; CRKL (IntAct) [PMID 28877994]; CS (BioGRID) [PMID 32877691, 34079125]; CSNK1A1 (IntAct) [PMID 28877994]; CSNK1D (IntAct) [PMID 28877994]; CSNK1G3 (IntAct) [PMID 28877994]; CSNK2A1 (IntAct) [PMID 28877994]; CTBP2 (BioGRID) [PMID 30585266]; CTNNA1 (IntAct) [PMID 28877994]; CTNNB1 (IntAct) [PMID 28877994]; CTNND1 (IntAct) [PMID 28877994].
STOML2 interacts with CTTN (IntAct) [PMID 28877994]; CUL3 (BioGRID) [PMID 35563538]; CUL4A (BioGRID) [PMID 32235678]; CUL7 (BioGRID) [PMID 24711643]; CXADR (IntAct) [PMID 28877994]; CXXC1 (IntAct) [PMID 28877994]; CYB5B (BioGRID) [PMID 26344197]; CYB5R3 (BioGRID) [PMID 31536960]; DAB2 (IntAct) [PMID 28877994]; DAP3 (BioGRID) [PMID 22939629]; DBN1 (IntAct) [PMID 28877994]; DCAF7 (IntAct) [PMID 28877994]; DCP1A (IntAct) [PMID 28877994]; DCP1B (IntAct) [PMID 28877994]; DCUN1D3 (IntAct) [PMID 28877994]; DDRGK1 (BioGRID) [PMID 32807901]; DDX1 (IntAct) [PMID 28877994]; DDX17 (IntAct) [PMID 28877994]; DDX20 (IntAct) [PMID 28877994]; DDX21 (IntAct) [PMID 28877994]; DDX3X (IntAct) [PMID 28877994]; DDX41 (IntAct) [PMID 28877994]; DDX42 (IntAct) [PMID 28877994]; DDX5 (IntAct) [PMID 28877994]; DDX6 (IntAct) [PMID 28877994].
STOML2 interacts with DENND1A (IntAct) [PMID 28877994]; DHCR7 (IntAct) [PMID 28877994]; DHPS (IntAct) [PMID 28877994]; DHX15 (IntAct) [PMID 28877994]; DIABLO (BioGRID) [PMID 32877691]; DICER1 (IntAct) [PMID 28877994]; DLD (IntAct/BioGRID) [PMID 29128334]; DLG1 (IntAct) [PMID 28877994]; DLST (IntAct/BioGRID) [PMID 26344197, 28877994, 29128334]; DNAJA1 (IntAct) [PMID 28877994]; DNAJA2 (IntAct) [PMID 28877994]; DNAJA3 (IntAct/BioGRID) [PMID 28877994, 33957083]; DNAJB1 (IntAct) [PMID 28877994]; DNAJB11 (IntAct) [PMID 28877994]; DNAJB12 (IntAct) [PMID 28877994]; DNAJB2 (IntAct) [PMID 28877994]; DNAJC15 (BioGRID) [PMID 33957083]; DNAJC19 (BioGRID) [PMID 33957083]; DNAJC28 (BioGRID) [PMID 33957083]; DNAJC30 (BioGRID) [PMID 33957083]; DNMBP (IntAct) [PMID 28877994]; DPP4 (IntAct) [PMID 28877994]; DRG1 (IntAct) [PMID 28877994]; DSG2 (IntAct) [PMID 28877994]; DSP (IntAct) [PMID 28877994].
STOML2 interacts with ECT2 (BioGRID) [PMID 22990118]; EDC3 (IntAct) [PMID 28877994]; EDC4 (IntAct) [PMID 28877994]; EEF1A1 (IntAct) [PMID 28877994]; EEF1D (IntAct) [PMID 28877994]; EEF1G (IntAct) [PMID 28877994]; EEF2 (IntAct) [PMID 28877994]; EGLN3 (BioGRID) [PMID 26972000]; EHD1 (IntAct) [PMID 28877994]; EIF2S1 (IntAct) [PMID 28877994]; EIF3A (IntAct) [PMID 28877994]; EIF3B (IntAct) [PMID 28877994]; EIF3D (IntAct) [PMID 28877994]; EIF3G (IntAct) [PMID 28877994]; EIF3H (IntAct) [PMID 28877994]; EIF3I (IntAct) [PMID 28877994]; EIF3J (IntAct) [PMID 28877994]; EIF3M (IntAct) [PMID 28877994]; EIF4A1 (IntAct) [PMID 28877994]; EIF4A3 (IntAct) [PMID 28877994]; EIF4B (IntAct) [PMID 28877994]; EIF4ENIF1 (IntAct) [PMID 28877994]; ELAVL1 (IntAct/BioGRID) [PMID 19322201, 28877994]; EMC1 (BioGRID) [PMID 27342126]; EMC2 (BioGRID) [PMID 27342126].
STOML2 interacts with EMD (IntAct) [PMID 28877994]; EML4 (IntAct) [PMID 28877994]; EMP2 (IntAct) [PMID 28877994]; EPB41L1 (IntAct) [PMID 28877994]; EPB41L2 (IntAct) [PMID 28877994]; EPB41L5 (IntAct) [PMID 28877994]; EPCAM (IntAct) [PMID 28877994]; EPHA6 (IntAct/BioGRID) [PMID 35384245]; EPN1 (IntAct) [PMID 28877994]; EPN3 (IntAct) [PMID 28877994]; EPRS1 (IntAct) [PMID 28877994]; EPS15 (IntAct) [PMID 28877994]; EPS15L1 (IntAct) [PMID 28877994]; EPS8L2 (IntAct) [PMID 28877994]; EPSTI1 (IntAct) [PMID 28877994]; ERAL1 (IntAct) [PMID 28877994]; ERLIN1 (IntAct) [PMID 28877994]; ERLIN2 (IntAct) [PMID 28877994]; ERP44 (IntAct) [PMID 28877994]; ESR2 (BioGRID) [PMID 29509190]; EWSR1 (BioGRID) [PMID 24999758]; EXD2 (BioGRID) [PMID 32877691]; EXOSC7 (IntAct) [PMID 28877994]; EXOSC8 (IntAct) [PMID 28877994]; EZR (IntAct) [PMID 28877994].
STOML2 interacts with FAF1 (BioGRID) [PMID 28443643]; FAM221A (IntAct) [PMID 28877994]; FANCD2 (BioGRID) [PMID 31180492]; FARP1 (IntAct) [PMID 28877994]; FASN (IntAct) [PMID 28877994]; FASTKD5 (BioGRID) [PMID 32877691]; FBXO22 (IntAct) [PMID 28877994]; FBXO6 (BioGRID) [PMID 22268729]; FCHO2 (IntAct) [PMID 28877994]; FDFT1 (IntAct) [PMID 28877994]; FGFR1 (BioGRID) [PMID 18022941]; FH (IntAct) [PMID 28877994]; FLII (IntAct) [PMID 28877994]; FLNA (IntAct) [PMID 28877994]; FLOT1 (IntAct) [PMID 28877994]; FLOT2 (IntAct) [PMID 28877994]; FLT4 (IntAct/BioGRID) [PMID 35384245]; FMC1 (BioGRID) [PMID 27499296]; FMNL2 (IntAct) [PMID 28877994]; FMR1 (IntAct) [PMID 28877994]; FN3K (IntAct) [PMID 28877994]; FOLR1 (IntAct) [PMID 28877994]; FTSJ1 (IntAct) [PMID 17353931]; FUS (IntAct) [PMID 28877994]; FXR1 (IntAct) [PMID 28877994].
STOML2 interacts with FZR1 (BioGRID) [PMID 33306668]; G3BP1 (IntAct) [PMID 28877994]; G3BP2 (IntAct) [PMID 28877994]; GAK (IntAct) [PMID 28877994]; GANAB (IntAct) [PMID 28877994]; GAPDH (IntAct) [PMID 28877994]; GATD3 (BioGRID) [PMID 32877691]; GDI2 (IntAct) [PMID 28877994]; GEMIN2 (IntAct) [PMID 28877994]; GEMIN4 (IntAct) [PMID 28877994]; GEMIN5 (IntAct) [PMID 28877994]; GEMIN8 (IntAct) [PMID 28877994]; GFM1 (BioGRID) [PMID 32877691]; GFM2 (BioGRID) [PMID 32877691]; GGH (IntAct) [PMID 28877994]; GIPC1 (IntAct) [PMID 28877994]; GJA1 (IntAct) [PMID 28877994]; GLDC (IntAct) [PMID 28877994]; GLG1 (IntAct) [PMID 28877994]; GLP1R (BioGRID) [PMID 23864651]; GLRX3 (IntAct) [PMID 28877994]; GMIP (BioGRID) [PMID 32203420]; GNA11 (IntAct) [PMID 28877994]; GNA13 (IntAct) [PMID 28877994]; GNAI2 (IntAct) [PMID 28877994].
STOML2 interacts with GNAI3 (IntAct) [PMID 28877994]; GNAQ (IntAct) [PMID 28877994]; GNAS (IntAct) [PMID 28877994]; GNB1 (IntAct) [PMID 28877994]; GNB2 (IntAct) [PMID 28877994]; GNPDA1 (IntAct) [PMID 28877994]; GOLT1B (IntAct/BioGRID) [PMID 26496610]; GPC1 (IntAct) [PMID 28877994]; GPC3 (IntAct) [PMID 28877994]; GPRC5A (IntAct) [PMID 28877994]; GPRC5C (IntAct) [PMID 28877994]; GRK6 (IntAct/BioGRID) [PMID 32707033]; GSN (IntAct) [PMID 28877994]; GTF2I (IntAct) [PMID 28877994]; GULP1 (IntAct) [PMID 28877994]; H1-2 (IntAct) [PMID 28877994]; H1-5 (IntAct) [PMID 28877994]; HADHA (IntAct/BioGRID) [PMID 28877994, 31536960]; HADHB (IntAct/BioGRID) [PMID 28877994, 31536960]; HAUS2 (BioGRID) [PMID 23443559]; HCFC1 (IntAct) [PMID 28877994]; HDLBP (IntAct) [PMID 28877994]; HELZ (IntAct) [PMID 28877994]; HINT2 (BioGRID) [PMID 32877691]; HIP1 (IntAct) [PMID 28877994].
STOML2 interacts with HLA-A (IntAct) [PMID 28877994]; HNF4A (BIND) [PMID 14988562]; HNRNPA0 (IntAct) [PMID 28877994]; HNRNPA1 (IntAct) [PMID 28877994]; HNRNPA2B1 (IntAct) [PMID 28877994]; HNRNPA3 (IntAct) [PMID 28877994]; HNRNPAB (IntAct) [PMID 28877994]; HNRNPC (IntAct) [PMID 28877994]; HNRNPD (IntAct) [PMID 28877994]; HNRNPDL (IntAct) [PMID 28877994]; HNRNPF (IntAct) [PMID 28877994]; HNRNPH3 (IntAct) [PMID 28877994]; HNRNPK (IntAct) [PMID 28877994]; HNRNPL (IntAct) [PMID 28877994]; HNRNPM (IntAct) [PMID 28877994]; HSCB (BioGRID) [PMID 33957083]; HSD17B4 (IntAct) [PMID 28877994]; HSDL2 (IntAct) [PMID 28877994]; HSP90AA1 (IntAct) [PMID 28877994]; HSP90AB1 (IntAct/BioGRID) [PMID 22939629, 28877994]; HSP90B1 (IntAct) [PMID 28877994]; HSPA1A (IntAct/BioGRID) [PMID 22939629, 28877994, 32687490]; HSPA1B (IntAct/BioGRID) [PMID 22939629, 28877994, 32687490]; HSPA1L (BioGRID) [PMID 22939629]; HSPA5 (IntAct/BioGRID) [PMID 22939629, 28877994].
STOML2 interacts with HSPA6 (BioGRID) [PMID 35831314]; HSPA7 (BioGRID) [PMID 22939629, 32687490]; HSPA8 (IntAct/BioGRID) [PMID 28877994, 32687490]; HSPA9 (IntAct/BioGRID) [PMID 28877994, 31536960]; HSPBP1 (IntAct) [PMID 28877994]; HSPD1 (IntAct) [PMID 28877994]; HSPH1 (IntAct) [PMID 28877994]; HYCC1 (IntAct) [PMID 28877994]; IARS1 (IntAct) [PMID 28877994]; IDH1 (IntAct) [PMID 28877994]; IGF2BP1 (IntAct) [PMID 28877994]; IGF2BP2 (IntAct) [PMID 28877994]; IGF2BP3 (IntAct) [PMID 28877994]; ILF2 (IntAct) [PMID 28877994]; ILK (IntAct/BioGRID) [PMID 32707033]; INPP5A (IntAct) [PMID 28877994]; IQGAP1 (IntAct) [PMID 28877994]; ITFG1 (BioGRID) [PMID 25437307]; ITM2B (IntAct) [PMID 28877994]; JUN (IntAct) [PMID 25609649]; JUP (IntAct) [PMID 28877994]; KAT6A (BioGRID) [PMID 36180891]; KCTD3 (IntAct) [PMID 28877994]; KHDRBS1 (IntAct) [PMID 28877994]; KHSRP (IntAct) [PMID 28877994].
STOML2 interacts with KIF20A (BioGRID) [PMID 31586073]; KIF23 (BioGRID) [PMID 31586073]; KIF5B (IntAct) [PMID 28877994]; KIN (IntAct) [PMID 28877994]; KPNA1 (IntAct) [PMID 28877994]; KPNA3 (IntAct) [PMID 28877994]; KPNB1 (IntAct) [PMID 28877994]; LACTB (IntAct) [PMID 28877994]; LAD1 (IntAct) [PMID 28877994]; LARP1 (IntAct) [PMID 28877994]; LASP1 (IntAct) [PMID 28877994]; LDHA (IntAct) [PMID 28877994]; LDHB (IntAct) [PMID 28877994]; LGALS8 (IntAct) [PMID 28877994]; LGALS9 (BioGRID) [PMID 31995728]; LIMA1 (IntAct) [PMID 28877994]; LIMCH1 (IntAct) [PMID 28877994]; LMAN1 (BioGRID) [PMID 26344197]; LMNA (IntAct) [PMID 28877994]; LMNB1 (IntAct) [PMID 28877994]; LMO7 (IntAct) [PMID 28877994]; LMTK2 (IntAct/BioGRID) [PMID 35384245]; LONP1 (BioGRID) [PMID 32877691]; LRPAP1 (IntAct) [PMID 28877994]; LRPPRC (IntAct/BioGRID) [PMID 28877994, 32877691].
STOML2 interacts with LRRC59 (IntAct) [PMID 28877994]; LRRK2 (IntAct) [PMID 31046837]; LSM11 (IntAct) [PMID 28877994]; LSM14A (IntAct) [PMID 28877994]; LUZP1 (IntAct) [PMID 28877994]; MAIP1 (BioGRID) [PMID 27499296]; MALSU1 (IntAct) [PMID 28877994]; MAP4 (IntAct) [PMID 28877994]; MAP7D2 (IntAct) [PMID 28877994]; MAPK1 (IntAct) [PMID 28877994]; MAPK14 (IntAct) [PMID 28877994]; MARCKS (IntAct) [PMID 28877994]; MARCKSL1 (IntAct) [PMID 28877994]; MATR3 (IntAct/BioGRID) [PMID 22939629, 28877994]; MAX (BIND) [PMID 12808131]; MCC (IntAct) [PMID 17353931]; MCF2L2 (BioGRID) [PMID 32203420]; MCM3 (IntAct) [PMID 28877994]; MCM5 (IntAct) [PMID 28877994]; MCU (BioGRID) [PMID 32877691]; MCUB (BioGRID) [PMID 32877691]; MCUR1 (BioGRID) [PMID 32877691]; MDH1 (IntAct) [PMID 28877994]; MDH2 (IntAct/BioGRID) [PMID 28877994, 32877691]; MED4 (IntAct) [PMID 28877994].
STOML2 interacts with MERTK (IntAct/BioGRID) [PMID 35384245]; METTL14 (BioGRID) [PMID 36597993]; METTL15 (BioGRID) [PMID 32877691]; METTL17 (BioGRID) [PMID 32877691]; MFGE8 (IntAct) [PMID 28877994]; MGST1 (BioGRID) [PMID 31536960]; MGST3 (IntAct) [PMID 29568061]; MICALL1 (IntAct) [PMID 28877994]; MICALL2 (BioGRID) [PMID 36307841]; MICOS13 (BioGRID) [PMID 27499296]; MISP (IntAct) [PMID 28877994]; MKI67 (IntAct/BioGRID) [PMID 26949251]; MMGT1 (IntAct/BioGRID) [PMID 26496610, 27342126]; MOB2 (BioGRID) [PMID 37536630]; MOB3B (BioGRID) [PMID 37536630]; MOB4 (BioGRID) [PMID 37536630]; MOCOS (IntAct) [PMID 28877994]; MOV10 (IntAct) [PMID 28877994]; MPRIP (IntAct) [PMID 28877994]; MRM1 (BioGRID) [PMID 29568061]; MRPL11 (BioGRID) [PMID 32877691]; MRPL32 (BioGRID) [PMID 26344197]; MRPL37 (BioGRID) [PMID 26344197]; MRPL40 (BioGRID) [PMID 26344197]; MRPL58 (IntAct/BioGRID) [PMID 20186120, 32877691].
STOML2 interacts with MRPS12 (BioGRID) [PMID 32877691]; MRPS26 (BioGRID) [PMID 32877691]; MRRF (BioGRID) [PMID 32877691]; MSI2 (IntAct) [PMID 28877994]; MTERF3 (BioGRID) [PMID 32877691]; MTG2 (BioGRID) [PMID 32877691]; MTIF2 (BioGRID) [PMID 32877691]; MTIF3 (BioGRID) [PMID 32877691]; MTM1 (BioGRID) [PMID 25659891, 27432908]; MTNAP1 (BioGRID) [PMID 32877691]; MTRES1 (BioGRID) [PMID 32877691]; MTRF1 (BioGRID) [PMID 32877691]; MTRF1L (BioGRID) [PMID 32877691]; MTRFR (BioGRID) [PMID 32877691]; MTUS1 (IntAct) [PMID 28877994]; MTUS2 (IntAct) [PMID 28877994]; MVP (IntAct) [PMID 28877994]; MYC (BioGRID) [PMID 29467282]; MYEF2 (IntAct/BioGRID) [PMID 26496610]; MYH9 (IntAct) [PMID 28877994]; MYL12B (IntAct) [PMID 28877994]; MYL6 (IntAct) [PMID 28877994]; MYO18A (IntAct) [PMID 28877994]; MYO1B (IntAct) [PMID 28877994]; MYO1D (IntAct) [PMID 28877994].
STOML2 interacts with MYO6 (IntAct) [PMID 28877994]; MYOF (IntAct) [PMID 28877994]; NACA (IntAct) [PMID 28877994]; NAGK (IntAct) [PMID 28877994]; NAP1L1 (IntAct) [PMID 28877994]; NAPA (IntAct) [PMID 28877994]; NAPG (IntAct) [PMID 28877994]; NCAPD3 (IntAct) [PMID 29028794]; NCBP1 (IntAct) [PMID 28877994]; NCL (IntAct) [PMID 28877994]; NDE1 (IntAct) [PMID 28877994]; NDUFA4 (BioGRID) [PMID 27499296]; NDUFAF8 (BioGRID) [PMID 27499296]; NDUFS2 (IntAct) [PMID 28877994]; NDUFS3 (BioGRID) [PMID 27499296]; NECAP1 (IntAct) [PMID 28877994]; NEDD4L (BioGRID) [PMID 32811647]; NEFM (IntAct/BioGRID) [PMID 26496610]; NGEF (BioGRID) [PMID 32203420]; NHERF2 (IntAct) [PMID 28877994]; NPM1 (IntAct) [PMID 28877994]; NR2C2 (BioGRID) [PMID 30463901]; NRP1 (BioGRID) [PMID 34709727]; NSF (IntAct) [PMID 28877994]; NTRK1 (BioGRID) [PMID 25921289].
STOML2 interacts with NUDC (IntAct) [PMID 28877994]; NUFIP2 (IntAct) [PMID 28877994]; NUMB (IntAct) [PMID 28877994]; NWD1 (IntAct) [PMID 28877994]; OAS1 (IntAct) [PMID 28877994]; OAT (IntAct) [PMID 28877994]; OBSL1 (BioGRID) [PMID 24711643]; OCIAD1 (BioGRID) [PMID 27499296]; OCLN (IntAct) [PMID 28877994]; OCRL (IntAct) [PMID 28877994]; OGDH (BioGRID) [PMID 31536960]; OGT (IntAct/BioGRID) [PMID 28877994, 32994395]; OLA1 (IntAct) [PMID 28877994]; OPA3 (BioGRID) [PMID 27499296]; OSBPL8 (IntAct) [PMID 28877994]; OTC (BioGRID) [PMID 32877691]; P4HB (IntAct) [PMID 28877994]; PA2G4 (IntAct) [PMID 28877994]; PABPC1 (IntAct) [PMID 28877994]; PACSIN2 (IntAct) [PMID 28877994]; PAICS (IntAct) [PMID 28877994]; PALM (IntAct) [PMID 28877994]; PALM2AKAP2 (IntAct) [PMID 28877994]; PALM3 (IntAct) [PMID 28877994]; PALS1 (IntAct) [PMID 28877994].
STOML2 interacts with PATL1 (IntAct) [PMID 28877994]; PAWR (IntAct) [PMID 28877994]; PAXIP1 (BioGRID) [PMID 22990118]; PBXIP1 (IntAct) [PMID 28877994]; PCBP1 (IntAct) [PMID 28877994]; PCBP2 (IntAct) [PMID 28877994]; PCNA (IntAct) [PMID 28877994]; PCYT1A (IntAct) [PMID 28877994]; PDHA1 (IntAct/BioGRID) [PMID 28877994, 29128334, 34079125]; PDLIM1 (IntAct) [PMID 28877994]; PDLIM2 (IntAct) [PMID 28877994]; PEX1 (IntAct) [PMID 32814053]; PGD (IntAct) [PMID 28877994]; PGK1 (IntAct) [PMID 28877994]; PHB1 (BioGRID) [PMID 26344197, 27025967, 30555578]; PHB2 (IntAct/BioGRID) [PMID 26344197, 28877994]; PHGDH (IntAct) [PMID 28877994]; PICALM (IntAct) [PMID 28877994]; PIK3C2A (IntAct) [PMID 28877994]; PLBD1 (IntAct) [PMID 28877994]; PLEKHA4 (BioGRID) [PMID 31091453]; PLEKHA7 (IntAct) [PMID 28877994]; PLEKHG3 (IntAct) [PMID 28877994]; PLIN3 (IntAct) [PMID 28877994]; PLS1 (IntAct) [PMID 28877994].
STOML2 interacts with PLS3 (IntAct) [PMID 28877994]; PMAIP1 (BioGRID) [PMID 32913203]; PMPCA (BioGRID) [PMID 32877691]; PMPCB (BioGRID) [PMID 32877691]; PNN (IntAct) [PMID 28877994]; PNO1 (BioGRID) [PMID 35831314]; POLDIP2 (IntAct) [PMID 28877994]; PON2 (IntAct) [PMID 28877994]; POTEE (IntAct) [PMID 28877994]; PPA1 (IntAct) [PMID 28877994]; PPL (IntAct) [PMID 28877994]; PPME1 (IntAct) [PMID 28877994]; PPP1CA (IntAct) [PMID 28877994]; PPP1CB (IntAct) [PMID 28877994]; PPP1R12A (IntAct) [PMID 28877994]; PPP1R15A (IntAct) [PMID 29109149]; PPP1R9B (IntAct) [PMID 28877994]; PPP2CB (IntAct) [PMID 28877994]; PPP2R1A (IntAct) [PMID 28877994]; PRC1 (BioGRID) [PMID 31586073]; PRELID1 (BioGRID) [PMID 27499296]; PRKACA (IntAct/BioGRID) [PMID 28877994, 33957083]; PRKAG1 (IntAct) [PMID 28877994]; PRKAR1A (IntAct/BioGRID) [PMID 26186194, 28514442, 33961781]; PRKN (BioGRID) [PMID 24244333, 28379402, 32929329, 35256949].
STOML2 interacts with PRMT1 (IntAct) [PMID 28877994]; PRMT5 (IntAct) [PMID 28877994]; PROCR (IntAct) [PMID 28877994]; PRPSAP2 (IntAct) [PMID 28877994]; PRSS8 (IntAct) [PMID 28877994]; PSMA3 (BioGRID) [PMID 30009671]; PSMB10 (BioGRID) [PMID 35271311]; PSMC5 (IntAct) [PMID 28877994]; PSMC6 (IntAct) [PMID 28877994]; PSMD11 (IntAct) [PMID 28877994]; PSMD13 (IntAct) [PMID 28877994]; PSMD3 (BioGRID) [PMID 26344197]; PSMD6 (IntAct) [PMID 28877994]; PSMD7 (IntAct) [PMID 28877994]; PTBP1 (IntAct/BioGRID) [PMID 26344197, 28877994]; PTPMT1 (BioGRID) [PMID 27499296]; PTPN18 (IntAct/BioGRID) [PMID 27880917]; PURA (IntAct) [PMID 28877994]; QARS1 (IntAct) [PMID 28877994]; QPRT (IntAct) [PMID 28877994]; RAB1A (BioGRID) [PMID 26344197]; RAB5C (IntAct/BioGRID) [PMID 26496610]; RAB7A (IntAct/BioGRID) [PMID 26496610]; RABAC1 (IntAct/BioGRID) [PMID 32296183]; RAE1 (IntAct) [PMID 28877994].
STOML2 interacts with RAI14 (IntAct) [PMID 28877994]; RALBP1 (IntAct) [PMID 28877994]; RALY (IntAct) [PMID 28877994]; RARS1 (IntAct) [PMID 28877994]; RBBP5 (IntAct) [PMID 28877994]; RBM39 (BioGRID) [PMID 28302793]; RBM4 (IntAct) [PMID 28877994]; RC3H1 (BioGRID) [PMID 23663784]; RC3H2 (BioGRID) [PMID 23663784]; RCN1 (IntAct) [PMID 28877994]; RDX (IntAct) [PMID 28877994]; RECQL4 (BioGRID) [PMID 29229926]; REPS1 (IntAct) [PMID 28877994]; RFC4 (IntAct) [PMID 28877994]; RHOG (BioGRID) [PMID 31871319]; RIGI (BioGRID) [PMID 32513696]; RIOK2 (IntAct/BioGRID) [PMID 32707033]; RMND1 (BioGRID) [PMID 32877691]; RNH1 (IntAct) [PMID 28877994]; ROR1 (IntAct/BioGRID) [PMID 35384245]; RP2 (IntAct) [PMID 28877994]; RPL4 (IntAct) [PMID 28877994]; RPL5 (IntAct) [PMID 28877994]; RPL6 (IntAct) [PMID 28877994]; RPLP0 (IntAct) [PMID 28877994].
STOML2 interacts with RPN1 (IntAct) [PMID 28877994]; RPRD1B (IntAct) [PMID 28877994]; RPSA (IntAct) [PMID 28877994]; RPUSD3 (BioGRID) [PMID 32877691]; RPUSD4 (BioGRID) [PMID 32877691]; RRBP1 (IntAct) [PMID 28877994]; RSPRY1 (IntAct) [PMID 28877994]; RTF2 (IntAct) [PMID 28877994]; RUFY1 (BioGRID) [PMID 36282215]; SAFB (IntAct) [PMID 28877994]; SCCPDH (BioGRID) [PMID 31536960]; SDC4 (IntAct) [PMID 28877994]; SEC13 (IntAct) [PMID 28877994]; SEC23A (IntAct) [PMID 28877994]; SEC23B (IntAct) [PMID 28877994]; SEC24C (IntAct) [PMID 28877994]; SEH1L (IntAct) [PMID 28877994]; SEMA7A (IntAct) [PMID 28877994]; SEPHS1 (IntAct) [PMID 28877994]; SEPTIN2 (IntAct) [PMID 28877994]; SEPTIN7 (IntAct) [PMID 28877994]; SERPINB1 (IntAct) [PMID 28877994]; SERPINH1 (IntAct) [PMID 28877994]; SET (IntAct) [PMID 28877994]; SETD1A (IntAct) [PMID 28877994].
STOML2 interacts with SF1 (IntAct) [PMID 28877994]; SF3B3 (BioGRID) [PMID 22939629]; SFPQ (IntAct) [PMID 28877994]; SFXN1 (BioGRID) [PMID 31536960]; SGF29 (IntAct) [PMID 28877994]; SGTA (IntAct) [PMID 28877994]; SH3GL1 (IntAct) [PMID 28877994]; SH3KBP1 (IntAct) [PMID 28877994]; SHKBP1 (IntAct) [PMID 28877994]; SIPA1L3 (IntAct) [PMID 28877994]; SIRT4 (IntAct) [PMID 25525879]; SIRT7 (BioGRID) [PMID 22586326]; SLBP (IntAct) [PMID 28877994]; SLC15A3 (IntAct/BioGRID) [PMID 30833792]; SLC25A3 (BioGRID) [PMID 26344197]; SLC25A46 (BioGRID) [PMID 32877691]; SLC25A51 (BioGRID) [PMID 32877691]; SLC2A1 (IntAct) [PMID 28877994]; SLC2A3 (IntAct) [PMID 28877994]; SLC3A2 (IntAct) [PMID 28877994]; SLIRP (BioGRID) [PMID 32877691]; SMARCB1 (IntAct) [PMID 30108113]; SMN1 (IntAct) [PMID 28877994]; SMN2 (IntAct) [PMID 28877994]; SMPDL3B (IntAct) [PMID 28877994].
STOML2 interacts with SMTN (IntAct) [PMID 28877994]; SNRNP70 (IntAct) [PMID 28877994]; SNW1 (IntAct) [PMID 28877994]; SNX9 (IntAct) [PMID 28877994]; SOAT1 (IntAct/BioGRID) [PMID 29128334]; SORBS1 (IntAct) [PMID 28877994]; SORBS2 (IntAct) [PMID 28877994]; SORBS3 (IntAct) [PMID 28877994]; SORD (IntAct) [PMID 28877994]; SPECC1 (IntAct) [PMID 28877994]; SPECC1L (IntAct) [PMID 28877994]; SPINT1 (IntAct) [PMID 28877994]; SPRTN (BioGRID) [PMID 33567341]; SPTAN1 (IntAct) [PMID 28877994]; SPTBN1 (IntAct) [PMID 28877994]; SQSTM1 (IntAct) [PMID 28877994]; SRC (IntAct) [PMID 28877994]; SRRM2 (IntAct) [PMID 28877994]; SRRT (IntAct) [PMID 28877994]; SSB (IntAct) [PMID 28877994]; SSBP1 (BioGRID) [PMID 32877691]; SSR1 (IntAct) [PMID 28877994]; STARD10 (IntAct) [PMID 28877994]; STK4 (IntAct/BioGRID) [PMID 24981860]; STOM (IntAct/BioGRID) [PMID 27173435].
STOML2 interacts with STON2 (IntAct) [PMID 28877994]; STRAP (IntAct) [PMID 28877994]; STUB1 (IntAct) [PMID 28877994]; STX3 (IntAct) [PMID 28877994]; SUGP1 (IntAct) [PMID 28877994]; SUGT1 (IntAct) [PMID 28877994]; SURF1 (BioGRID) [PMID 32877691]; SUZ12 (BioGRID) [PMID 24457600]; SYNCRIP (IntAct/BioGRID) [PMID 22939629, 28877994]; SYNJ1 (IntAct) [PMID 28877994]; SYNPO (IntAct) [PMID 28877994]; TACO1 (BioGRID) [PMID 32877691]; TAF1 (BIND) [PMID 12808131]; TALDO1 (IntAct) [PMID 28877994]; TARDBP (IntAct) [PMID 28877994]; TBC1D2 (IntAct) [PMID 28877994]; TBC1D4 (IntAct) [PMID 28877994]; TBL1XR1 (IntAct) [PMID 28877994]; TBL2 (IntAct) [PMID 28877994]; TBRG4 (BioGRID) [PMID 32877691]; TCEA1 (IntAct) [PMID 28877994]; TCOF1 (IntAct) [PMID 28877994]; TENT5C (BioGRID) [PMID 32963011]; TEX101 (IntAct/BioGRID) [PMID 30097533]; TFG (IntAct) [PMID 28877994].
STOML2 interacts with TFRC (IntAct) [PMID 28877994]; TGFB1 (BioGRID) [PMID 27684187]; THG1L (IntAct) [PMID 28877994]; THOC6 (IntAct) [PMID 28877994]; TIMM50 (IntAct) [PMID 28877994]; TIPARP (BioGRID) [PMID 35439318]; TJP1 (IntAct) [PMID 28877994]; TJP2 (IntAct) [PMID 28877994]; TJP3 (IntAct) [PMID 28877994]; TMEM43 (IntAct) [PMID 28877994]; TMEM70 (BioGRID) [PMID 32877691]; TMOD1 (IntAct) [PMID 28877994]; TMOD3 (IntAct) [PMID 28877994]; TMPO (IntAct) [PMID 28877994]; TMPRSS2 (BioGRID) [PMID 34709727]; TNKS1BP1 (IntAct) [PMID 28877994]; TNRC6A (IntAct) [PMID 28877994]; TNRC6B (IntAct) [PMID 28877994]; TOM1 (IntAct) [PMID 28877994]; TOMM40 (IntAct) [PMID 28877994]; TPM1 (IntAct) [PMID 28877994]; TRAP1 (BioGRID) [PMID 34079125]; TRIM28 (IntAct/BioGRID) [PMID 28877994, 29955894]; TRIM67 (BioGRID) [PMID 36215168]; TRIOBP (IntAct) [PMID 28877994].
STOML2 interacts with TRUB2 (BioGRID) [PMID 32877691]; TSFM (BioGRID) [PMID 32877691]; TUBA1B (IntAct) [PMID 28877994]; TUFM (IntAct/BioGRID) [PMID 28877994, 32877691]; TWF1 (IntAct) [PMID 28877994]; TWF2 (IntAct) [PMID 28877994]; UACA (IntAct) [PMID 28877994]; UBB (IntAct) [PMID 28877994]; UBC (BioGRID) [PMID 16196087]; UBXN1 (IntAct) [PMID 28877994]; UFL1 (BioGRID) [PMID 32807901]; UNC45A (IntAct) [PMID 28877994]; UNC93B1 (IntAct/BioGRID) [PMID 30833792]; UQCRQ (BioGRID) [PMID 26344197]; USP15 (BioGRID) [PMID 28276505]; USP5 (IntAct) [PMID 28877994]; USP7 (IntAct) [PMID 28877994]; VAPA (IntAct/BioGRID) [PMID 26496610]; VCL (IntAct) [PMID 28877994]; VCP (IntAct) [PMID 28877994]; VDAC1 (IntAct/BioGRID) [PMID 29128334]; VIL1 (IntAct) [PMID 28877994]; VIRMA (BioGRID) [PMID 29507755]; VPS26A (IntAct) [PMID 28877994]; VPS37B (IntAct) [PMID 28877994].
STOML2 interacts with VTA1 (IntAct) [PMID 28877994]; VWA8 (BioGRID) [PMID 32877691]; WDR1 (IntAct) [PMID 28877994]; WDR18 (IntAct) [PMID 28877994]; WDR5 (IntAct/BioGRID) [PMID 28877994, 33022573]; WDR77 (IntAct) [PMID 28877994]; WDR82 (IntAct) [PMID 28877994]; WFS1 (IntAct) [PMID 32814053]; WWOX (BioGRID) [PMID 30619736]; XRCC1 (IntAct) [PMID 28877994]; XRCC5 (IntAct) [PMID 28877994]; XRCC6 (IntAct) [PMID 28877994]; XRN1 (IntAct) [PMID 28877994]; XRN2 (IntAct) [PMID 28877994]; YAP1 (IntAct) [PMID 28877994]; YBX1 (IntAct) [PMID 28877994]; YES1 (IntAct) [PMID 28877994]; YWHAE (IntAct/BioGRID) [PMID 20462248, 28877994]; ZBED1 (IntAct) [PMID 28877994]; ZCCHC3 (IntAct) [PMID 28877994]; ZNF703 (IntAct) [PMID 28877994]; ZRANB1 (BioGRID) [PMID 35944360].